Organism: Canis lupus familiaris
Source: Gene Ontology annotations
Aspect: cellular component
Evidence codes: IBA biological aspect of ancestor; IEA electronic annotation

Genes annotated directly (2):
- NLRP9 (NLR family pyrin domain containing 9): part of, IBA; IEA
- NLRP6 (NLR family pyrin domain containing 6): part of, IBA; IEA

Genes annotated directly: part of, IEA (7):
A0A8I3RZV4 CARD8 MEFV NLRP1 DHX33 PYCARD NLRP3

Further genes annotated to more specific terms (3):
CASP12, CASP4, GSDMD

GO term: canonical inflammasome complex
A cytosolic protein complex that is capable of activating caspase-1.
Identifier: GO:0061702
Parent terms: is a protein-containing complex; part of cytosol
Child terms with annotated genes: IPAF inflammasome complex (2); NLRP1 inflammasome complex (3); NLRP3 inflammasome complex (8); AIM2 inflammasome complex (3); CARD8 inflammasome complex (1); NLRP6 inflammasome complex (2)
